Structure: proct
Species: Caenorhabditis elegans
Database: WormBase anatomy annotations
Description: Male proctodeum, union of intestine and vas deferens, contains copulatory spicules
Identifier: WBbt:0004815
Parent terms: is a proctodeal cell

Genes expressed here (1):
- lin-29 (C2H2-type domain-containing protein;Zinc finger transcription factor lin-29): WBPaper00003403
